Organism: Homo sapiens
Source: Harmonizome dataset GeneRIF Biological Term Annotations
Set type: biological term
Association: gene-biological term associations from literature-supported statements describing functions of genes
Measurement: association by literature curation

Genes (168):
ABCB1, ABCG2, ADAM12, ADCY5, ADIPOQ, ADM, AFP, ALB, AMH, ANG, ANGPTL6, APOC3, AR, AZU1, B2M, BCL2, C3, CCL2, CD200, CD200R1, CGB3, CHIT1, CHRNA7, CNR1, CORIN,
CRP, CST3, CXCL8, CYP11A1, CYP17A1, CYP1A1, DAZL, DCC, DDAH1, DDAH2, DEFA1, DEFA3, DEFB4A, DKK1, DLX3, EDN1, ENG, ESR1, ESR2, F13A1, F2, F5, F7, F8, FAS,
FASLG, FBLN5, FLT1, FOLR1, FSTL3, GAL, GC, GH2, GHR, GKN1, GNLY, GRN, GSTA1, GSTA2, GSTA4, GSTM1, H19, HBA1, HIF1A, HLA-E, HLA-F, HLA-G, HSD11B1, HSD11B2, HTRA3,
ICAM1, IGF1, IGF2, IGF2R, IGFBP1, IGFBP3, IL10, IL11, IL15, IL16, IL17A, IL18, IL1B, IL1RN, IL24, IL33, IL33R, IL6, INHA, INHBA, INSL3, ISL1, KDR, KISS1, LEP,
LGALS1, LGALS13, LIFR, LNPEP, MCFD2, MIR140, MMP2, MMP3, MMP9, MTHFD1, MTHFD1L, MTHFR, MUC1, MUC15, MUC16, NAMPT, NEWENTRY, NOD1, NOD2, NOS3, NTN1, PAEP, PAPPA, PAPPA2, PEG10,
PGF, PHLDA2, POU5F1, PPARD, PRG2, PRL, PROK1, PROKR1, PROS1, PROZ, PSG1, PTGDS, PTGER1, PTGER2, PTGER4, PTGS2, PTX3, RARRES2, RASSF1, RBP4, REN, SELENOP, SERPINB5, SERPINE1, SHBG,
SLC11A2, SLC16A2, SLC19A1, SLC2A4, SLC38A4, SLC46A1, SLC5A5, TAC3, TGM2, TNF, TNFRSF1A, TNFSF10, TTR, UNC5B, VDR, VEGFA, VWF, ZNF804A

Set: trimester
